Relations of Homo sapiens MRPS33 in curated interaction databases, through Pathway Commons

MRPS33 interacts with ABT1 (BioGRID) [PMID 33961781]; ACAD9 (BioGRID) [PMID 32877691]; APOBEC3D (BioGRID) [PMID 33961781]; ARK2N (BioGRID) [PMID 35831314]; ATAD3A (IntAct) [PMID 22453275]; AUH (BioGRID) [PMID 32877691]; AURKAIP1 (IntAct/BioGRID) [PMID 28514442, 29568061, 32737313, 33961781]; C1QBP (BioGRID) [PMID 32877691]; C8orf82 (BioGRID) [PMID 32877691]; CBX6 (BioGRID) [PMID 33961781]; CCDC90B (BioGRID) [PMID 32877691]; CDC14B (BioGRID) [PMID 27432908]; CDK11B (BioGRID) [PMID 35831314]; CDKN2AIP (IntAct/BioGRID) [PMID 26496610]; CHCHD1 (IntAct/BioGRID) [PMID 32737313, 32877691]; CISD3 (BioGRID) [PMID 27499296]; CRYZ (BioGRID) [PMID 32877691]; CS (BioGRID) [PMID 32877691]; CUL9 (BioGRID) [PMID 31343991]; DAP3 (IntAct) [PMID 32737313]; DDX28 (BioGRID) [PMID 32877691]; DHX30 (BioGRID) [PMID 32877691]; E4F1 (IntAct/BioGRID) [PMID 28514442, 33961781]; EFTUD2 (BioGRID) [PMID 28515276]; EXD2 (BioGRID) [PMID 32877691].
MRPS33 interacts with FASTKD2 (BioGRID) [PMID 32877691]; FASTKD3 (BioGRID) [PMID 32877691]; FASTKD5 (BioGRID) [PMID 32877691]; FGFR1 (IntAct/BioGRID) [PMID 31980649]; GADD45GIP1 (IntAct) [PMID 32737313]; GATD3 (BioGRID) [PMID 32877691]; GFM1 (IntAct/BioGRID) [PMID 32737313, 32877691]; GFM2 (BioGRID) [PMID 32877691]; GLI4 (BioGRID) [PMID 33961781]; GRSF1 (BioGRID) [PMID 32877691]; H1-7 (BioGRID) [PMID 33961781]; H2AC11 (BioGRID) [PMID 33961781]; H2AC13 (BioGRID) [PMID 33961781]; H2AC14 (BioGRID) [PMID 35831314]; H2AC15 (BioGRID) [PMID 33961781]; H2AC16 (BioGRID) [PMID 33961781]; H2AC17 (BioGRID) [PMID 33961781]; HDLBP (BioGRID) [PMID 36244648]; HINT2 (BioGRID) [PMID 32877691]; HNRNPR (BioGRID) [PMID 33961781]; HNRNPU (IntAct/BioGRID) [PMID 26496610, 33961781]; HSCB (BioGRID) [PMID 33957083]; HSPD1 (IntAct/BioGRID) [PMID 29568061]; JUN (IntAct) [PMID 25609649]; KLF12 (IntAct/BioGRID) [PMID 35140242].
MRPS33 interacts with LARP7 (BioGRID) [PMID 29845934]; LIN28B (BioGRID) [PMID 33961781]; LONP1 (BioGRID) [PMID 32877691]; LRPPRC (BioGRID) [PMID 32877691]; MAP4K3 (BioGRID) [PMID 32640226]; MAST1 (IntAct/BioGRID) [PMID 32707033]; MCAT (BioGRID) [PMID 33961781]; MCUB (BioGRID) [PMID 32877691]; MCUR1 (BioGRID) [PMID 32877691]; MDH2 (BioGRID) [PMID 32877691]; MDM2 (IntAct) [PMID 20195357]; MED17 (BioGRID) [PMID 33961781]; MEPCE (BioGRID) [PMID 29845934]; METTL15 (BioGRID) [PMID 32877691]; METTL17 (BioGRID) [PMID 32877691]; MGST3 (IntAct) [PMID 29568061]; MLLT1 (BioGRID) [PMID 35831314]; MRM1 (BioGRID) [PMID 29568061]; MRPL10 (IntAct) [PMID 32737313]; MRPL11 (IntAct/BioGRID) [PMID 32737313, 32877691]; MRPL12 (IntAct) [PMID 32737313]; MRPL13 (IntAct) [PMID 32737313]; MRPL14 (IntAct) [PMID 32737313]; MRPL15 (IntAct) [PMID 32737313]; MRPL16 (IntAct) [PMID 32737313].
MRPS33 interacts with MRPL17 (IntAct) [PMID 32737313]; MRPL18 (BioGRID) [PMID 33961781]; MRPL19 (IntAct) [PMID 32737313]; MRPL2 (IntAct/BioGRID) [PMID 32737313, 33961781]; MRPL20 (IntAct) [PMID 32737313]; MRPL21 (IntAct) [PMID 32737313]; MRPL23 (IntAct) [PMID 32737313]; MRPL24 (IntAct) [PMID 32737313]; MRPL27 (IntAct) [PMID 32737313]; MRPL28 (IntAct) [PMID 32737313]; MRPL3 (IntAct) [PMID 32737313]; MRPL30 (IntAct) [PMID 32737313]; MRPL32 (IntAct) [PMID 32737313]; MRPL33 (IntAct) [PMID 32737313]; MRPL34 (IntAct) [PMID 32737313]; MRPL35 (IntAct) [PMID 32737313]; MRPL36 (IntAct) [PMID 32737313]; MRPL37 (IntAct) [PMID 32737313]; MRPL38 (IntAct) [PMID 32737313]; MRPL39 (IntAct) [PMID 32737313]; MRPL4 (IntAct) [PMID 32737313]; MRPL40 (IntAct) [PMID 32737313]; MRPL41 (IntAct) [PMID 32737313]; MRPL42 (IntAct) [PMID 32737313]; MRPL43 (IntAct) [PMID 32737313].
MRPS33 interacts with MRPL44 (IntAct) [PMID 32737313]; MRPL45 (IntAct) [PMID 32737313]; MRPL46 (IntAct) [PMID 32737313]; MRPL47 (IntAct) [PMID 32737313]; MRPL48 (IntAct) [PMID 32737313]; MRPL49 (IntAct) [PMID 32737313]; MRPL50 (IntAct) [PMID 32737313]; MRPL51 (IntAct) [PMID 32737313]; MRPL53 (IntAct) [PMID 32737313]; MRPL54 (IntAct) [PMID 32737313]; MRPL55 (IntAct) [PMID 32737313]; MRPL57 (IntAct) [PMID 32737313]; MRPL58 (IntAct/BioGRID) [PMID 32737313, 32877691]; MRPL9 (IntAct) [PMID 32737313]; MRPS10 (IntAct) [PMID 32737313]; MRPS11 (IntAct/BioGRID) [PMID 28514442, 32737313, 33961781]; MRPS12 (IntAct/BioGRID) [PMID 32737313, 32877691]; MRPS14 (IntAct) [PMID 32737313]; MRPS15 (IntAct/BioGRID) [PMID 28514442, 32737313, 33961781]; MRPS16 (IntAct) [PMID 32737313]; MRPS17 (IntAct/BioGRID) [PMID 32737313, 33961781]; MRPS18A (IntAct) [PMID 32737313]; MRPS18B (IntAct/BioGRID) [PMID 32737313, 33961781]; MRPS18C (IntAct/BioGRID) [PMID 32737313, 33961781]; MRPS2 (IntAct/BioGRID) [PMID 26186194, 32737313, 33961781].
MRPS33 interacts with MRPS21 (IntAct) [PMID 32737313]; MRPS22 (IntAct) [PMID 32737313]; MRPS23 (IntAct/BioGRID) [PMID 32737313, 33961781]; MRPS24 (IntAct/BioGRID) [PMID 32737313, 33961781]; MRPS25 (IntAct/BioGRID) [PMID 32737313, 33961781]; MRPS26 (IntAct/BioGRID) [PMID 32737313, 32877691, 33961781]; MRPS27 (IntAct/BioGRID) [PMID 28514442, 32737313, 33961781]; MRPS28 (IntAct) [PMID 32737313]; MRPS30 (IntAct) [PMID 32737313]; MRPS31 (IntAct/BioGRID) [PMID 26186194, 28514442, 32737313, 33961781]; MRPS34 (IntAct/BioGRID) [PMID 28514442, 32737313, 33961781]; MRPS35 (IntAct) [PMID 32737313]; MRPS5 (IntAct/BioGRID) [PMID 26186194, 28514442, 32737313, 33961781]; MRPS6 (IntAct/BioGRID) [PMID 32737313, 33961781]; MRPS7 (IntAct/BioGRID) [PMID 32737313, 33961781]; MRPS9 (IntAct/BioGRID) [PMID 32737313, 33961781]; MRRF (BioGRID) [PMID 32877691]; MTERF3 (BioGRID) [PMID 32877691]; MTFMT (BioGRID) [PMID 32877691]; MTG1 (BioGRID) [PMID 32877691]; MTG2 (BioGRID) [PMID 32877691]; MTIF2 (BioGRID) [PMID 32877691]; MTIF3 (BioGRID) [PMID 32877691]; MTNAP1 (BioGRID) [PMID 32877691]; MTRES1 (BioGRID) [PMID 32877691].
MRPS33 interacts with MTRF1 (BioGRID) [PMID 32877691]; MTRF1L (BioGRID) [PMID 32877691]; MTRFR (BioGRID) [PMID 32877691]; MYC (BioGRID) [PMID 35013218]; MYCN (BioGRID) [PMID 35013218]; NAF1 (BioGRID) [PMID 35831314]; NEIL1 (BioGRID) [PMID 33961781]; NGRN (BioGRID) [PMID 32877691]; NOL12 (BioGRID) [PMID 26186194, 33961781]; NOP53 (BioGRID) [PMID 33961781]; PDGFB (IntAct/BioGRID) [PMID 28514442, 33961781]; PDK1 (IntAct/BioGRID) [PMID 29568061]; PMPCA (BioGRID) [PMID 32877691]; PMPCB (BioGRID) [PMID 32877691]; PTCD3 (IntAct) [PMID 32737313]; PTPRR (IntAct/BioGRID) [PMID 31980649]; RAF1 (BioGRID) [PMID 36244648]; RBM42 (IntAct/BioGRID) [PMID 28514442]; RBM47 (BioGRID) [PMID 33961781]; RBMS2 (BioGRID) [PMID 33961781]; RECQL4 (BioGRID) [PMID 29229926]; RIOK2 (BioGRID) [PMID 35831314]; RPL10 (BioGRID) [PMID 33961781]; RPL13 (BioGRID) [PMID 26186194]; RPL17 (BioGRID) [PMID 33961781].
MRPS33 interacts with RPL18 (IntAct/BioGRID) [PMID 28514442, 33961781]; RPL23A (BioGRID) [PMID 33961781]; RPL26 (BioGRID) [PMID 33961781]; RPL27 (BioGRID) [PMID 35831314]; RPL35 (BioGRID) [PMID 33961781]; RPL36AL (BioGRID) [PMID 33961781]; RPL4 (BioGRID) [PMID 33961781]; RPL5 (BioGRID) [PMID 35831314]; RPL6 (BioGRID) [PMID 26186194]; RPS8 (BioGRID) [PMID 26186194, 33961781]; RPS9 (BioGRID) [PMID 33961781]; RPUSD3 (BioGRID) [PMID 32877691]; RPUSD4 (BioGRID) [PMID 32877691]; SCHIP1 (IntAct) [PMID 20195357]; SLIRP (BioGRID) [PMID 32877691]; SLTM (BioGRID) [PMID 35831314]; SNCA (IntAct/BioGRID) [PMID 31980649]; SNRNP70 (IntAct/BioGRID) [PMID 28514442, 29802200, 33961781]; SRC (IntAct/BioGRID) [PMID 31980649]; SRP14 (BioGRID) [PMID 33961781]; SRSF3 (BioGRID) [PMID 33961781]; SRSF6 (BioGRID) [PMID 33961781]; SRSF7 (BioGRID) [PMID 33961781]; SSBP1 (BioGRID) [PMID 32877691]; TACO1 (BioGRID) [PMID 32877691].
MRPS33 interacts with TBRG4 (BioGRID) [PMID 32877691]; TCF7L2 (IntAct/BioGRID) [PMID 30833792]; TEFM (BioGRID) [PMID 32877691]; TFAM (BioGRID) [PMID 32877691]; TMEM115 (BioGRID) [PMID 35831314]; TMEM70 (BioGRID) [PMID 32877691]; TNF (IntAct) [PMID 20195357]; TRA2A (IntAct/BioGRID) [PMID 26186194, 28514442, 33961781]; TRMT10B (IntAct/BioGRID) [PMID 26186194, 28514442, 33961781]; TRMT61B (IntAct/BioGRID) [PMID 29568061]; TRUB2 (BioGRID) [PMID 32877691]; TSFM (BioGRID) [PMID 32877691]; TUFM (BioGRID) [PMID 32877691]; VWA8 (BioGRID) [PMID 32877691]; XPC (IntAct/BioGRID) [PMID 30021884]; YBX1 (BioGRID) [PMID 33961781]; YIPF4 (BioGRID) [PMID 35831314]; ZBTB48 (IntAct/BioGRID) [PMID 28514442, 33961781]; ZC3H18 (BioGRID) [PMID 29298432]; ZC3H3 (IntAct/BioGRID) [PMID 26186194, 28514442, 33961781]; ZNF169 (IntAct/BioGRID) [PMID 28514442, 33961781]; ZNF460 (BioGRID) [PMID 33961781]; ZNF574 (BioGRID) [PMID 33961781]; ZNF579 (BioGRID) [PMID 35831314]; ZNF707 (BioGRID) [PMID 26186194].
MRPS33 is in a complex with AURKAIP1 (IntAct) [PMID 14681455, 25838379, 26789594, 27023846]; CHCHD1 (IntAct) [PMID 14681455, 25838379, 26789594, 27023846]; DAP3 (IntAct/CORUM) [PMID 14681386, 14681455, 25838379, 26789594, 27023846]; KGD4 (CORUM) [PMID 14681386]; LACTB (CORUM) [PMID 14681386]; MRPL1 (CORUM) [PMID 14681386]; MRPL10 (CORUM) [PMID 14681386]; MRPL11 (CORUM) [PMID 14681386]; MRPL12 (CORUM) [PMID 14681386]; MRPL13 (CORUM) [PMID 14681386]; MRPL14 (CORUM) [PMID 14681386]; MRPL15 (CORUM) [PMID 14681386]; MRPL16 (CORUM) [PMID 14681386]; MRPL17 (CORUM) [PMID 14681386]; MRPL18 (CORUM) [PMID 14681386]; MRPL19 (CORUM) [PMID 14681386]; MRPL2 (CORUM) [PMID 14681386]; MRPL20 (CORUM) [PMID 14681386]; MRPL21 (CORUM) [PMID 14681386]; MRPL22 (CORUM) [PMID 14681386]; MRPL23 (CORUM) [PMID 14681386]; MRPL24 (CORUM) [PMID 14681386]; MRPL27 (CORUM) [PMID 14681386]; MRPL28 (CORUM) [PMID 14681386]; MRPL3 (CORUM) [PMID 14681386].
MRPS33 is in a complex with MRPL30 (CORUM) [PMID 14681386]; MRPL32 (CORUM) [PMID 14681386]; MRPL33 (CORUM) [PMID 14681386]; MRPL34 (CORUM) [PMID 14681386]; MRPL35 (CORUM) [PMID 14681386]; MRPL36 (CORUM) [PMID 14681386]; MRPL37 (CORUM) [PMID 14681386]; MRPL38 (CORUM) [PMID 14681386]; MRPL39 (CORUM) [PMID 14681386]; MRPL4 (CORUM) [PMID 14681386]; MRPL40 (CORUM) [PMID 14681386]; MRPL41 (CORUM) [PMID 14681386]; MRPL42 (CORUM) [PMID 14681386]; MRPL43 (CORUM) [PMID 14681386]; MRPL44 (CORUM) [PMID 14681386]; MRPL45 (CORUM) [PMID 14681386]; MRPL46 (CORUM) [PMID 14681386]; MRPL47 (CORUM) [PMID 14681386]; MRPL48 (CORUM) [PMID 14681386]; MRPL49 (CORUM) [PMID 14681386]; MRPL50 (CORUM) [PMID 14681386]; MRPL51 (CORUM) [PMID 14681386]; MRPL52 (CORUM) [PMID 14681386]; MRPL53 (CORUM) [PMID 14681386]; MRPL54 (CORUM) [PMID 14681386].
MRPS33 is in a complex with MRPL55 (CORUM) [PMID 14681386]; MRPL9 (CORUM) [PMID 14681386]; MRPS10 (IntAct/CORUM) [PMID 14681386, 14681455, 25838379, 26789594, 27023846]; MRPS11 (IntAct/CORUM) [PMID 14681386, 14681455, 25838379, 26789594, 27023846]; MRPS12 (IntAct/CORUM) [PMID 14681386, 14681455, 25838379, 26789594, 27023846]; MRPS14 (IntAct/CORUM) [PMID 14681386, 14681455, 25838379, 26789594, 27023846]; MRPS15 (IntAct/CORUM) [PMID 14681386, 14681455, 25838379, 26789594, 27023846]; MRPS16 (IntAct/CORUM) [PMID 14681386, 14681455, 25838379, 26789594, 27023846]; MRPS17 (IntAct/CORUM) [PMID 14681386, 14681455, 25838379, 26789594, 27023846]; MRPS18A (CORUM) [PMID 14681386]; MRPS18B (IntAct/CORUM) [PMID 14681386, 14681455, 25838379, 26789594, 27023846]; MRPS18C (IntAct/CORUM) [PMID 14681386, 14681455, 25838379, 26789594, 27023846]; MRPS2 (IntAct/CORUM) [PMID 14681386, 14681455, 25838379, 26789594, 27023846]; MRPS21 (IntAct/CORUM) [PMID 14681386, 14681455, 25838379, 26789594, 27023846]; MRPS22 (IntAct/CORUM) [PMID 14681386, 14681455, 25838379, 26789594, 27023846]; MRPS23 (IntAct/CORUM) [PMID 14681386, 14681455, 25838379, 26789594, 27023846]; MRPS24 (IntAct/CORUM) [PMID 14681386, 14681455, 25838379, 26789594, 27023846]; MRPS25 (IntAct/CORUM) [PMID 14681386, 14681455, 25838379, 26789594, 27023846]; MRPS26 (IntAct/CORUM) [PMID 14681386, 14681455, 25838379, 26789594, 27023846]; MRPS27 (IntAct/CORUM) [PMID 14681386, 14681455, 25838379, 26789594, 27023846]; MRPS28 (IntAct/CORUM) [PMID 14681386, 14681455, 25838379, 26789594, 27023846]; MRPS30 (CORUM) [PMID 14681386]; MRPS31 (IntAct/CORUM) [PMID 14681386, 14681455, 25838379, 26789594, 27023846]; MRPS34 (IntAct/CORUM) [PMID 14681386, 14681455, 25838379, 26789594, 27023846]; MRPS35 (IntAct/CORUM) [PMID 14681386, 14681455, 25838379, 26789594, 27023846].
MRPS33 is in a complex with MRPS5 (IntAct/CORUM) [PMID 14681386, 14681455, 25838379, 26789594, 27023846]; MRPS6 (IntAct/CORUM) [PMID 14681386, 14681455, 25838379, 26789594, 27023846]; MRPS7 (IntAct/CORUM) [PMID 14681386, 14681455, 25838379, 26789594, 27023846]; MRPS9 (IntAct/CORUM) [PMID 14681386, 14681455, 25838379, 26789594, 27023846]; PTCD3 (IntAct) [PMID 14681455, 25838379, 26789594, 27023846].